Organism: Danio rerio
Source: FishEnrichr library GO Biological Process 2018
Set type: genes annotated to a Gene Ontology biological process

Genes (53):
actc2, atp1b4, bach1b, bcl11ba, ctr9, dachc, dachd, dnd1, hmga2, hmgb2a, hmgb2b, kmt5aa, l1camb, lin28ab, mapk10, mapk11, mapk12a, mapk12b, mettl16, nanog, nfe2, nfil3-2, nfil3-4, nfil3-5, nfil3-6,
nr1d1, nr5a2, pbx4, ripk2, sbno1, si:ch1073-349o24, si:ch211-79k12, si:ch211-89o9, si:dkey-172o19, si:dkey-27c15, sltm, snai2, snai3, sox10, sox12, sox14, sox17, sox18, srpk2, srpk3, stc1l, tcf7l1a, tcf7l1b, vsx1, zbtb7b,
zgc:171775, znf326, znf451

Set: LOC568955
